Transcription factor: IKZF3 (IKAROS family zinc finger 3)
Species: Homo sapiens
Database: ChEA3 tissue library, innate immunity
Content: genes co-expressed with the factor in samples of this tissue

Co-expressed genes (300):
RP4-701O16.5, RP11-777J24.1, RP13-93L13.2, RP11-760D2.13, ACAP1, OLFML1, LINC03042, ANKRD23, RP11-29O13.1, THAP6, FMO9P, TNFRSF13C, AC079199.2, CD27, DMKN, GDF5-AS1, SMYD4, LURAP1, XXBAC-BPG181B23.6, MTND4LP30, CYP27C1, BLK, AK4P2, RP11-100G15.12, RP11-277I20.2,
RP11-373N22.4, OR7A19P, RP11-117N2.2, RP11-451F14.1, AC011431.1, KATNBL1P3, RP11-301G19.2, RP4-809F18.1, RP11-325L12.5, BNIP3P8, RP11-144C15.1, AC013399.3, SSX2, RP11-288C17.1, RP11-343C2.7, FCF1P1, ALB, RP11-91P24.3, PRSS29P, FCRL1, FNDC9, AC016549.1, PTTG1P1, ZNF560, CHST4,
HNRNPCP7, ETF1P2, RP11-257K9.8, AC130709.1, RP4-631H13.6, CYP4A22, CLUHP3, HMGN1P35, PON1, RP3-465N24.5, NPM1P11, SRSF9P1, OR7E59P, RP11-217O12.1, RP11-277I20.3, RP11-383G6.4, BMP3, PHB1P3, EEF1DP4, RAD17P2, SEMA4F, AC007040.11, PTPRCAP, DDX18P1, MS4A1,
RP11-74C1.2, TEX13C, AC233755.1, PMCHL1, AFP, RPL12P44, STMN1P1, MAB21L4, MYLK4, PCDHGA3, TSSK2, RP11-526D8.11, OPN1SW, UNGP1, RAB40A, LYPD8, ABCA11P, GOLGA2P11, ZFP42, CSTL1, ARL17B, FLG2, ZNF239, CYP3A43, SERBP1P3,
BTBD7P1, SHC1P2, FCRLA, ACP7, PLEKHB1, ZNF90P3, ZNF660, SIMC1, RPS15AP1, HOGA1, PCDHGB8P, ACTG1P9, CCL28, CTD-2349B8.1, NOXRED1, SLC22A11, EPHX2, TSGA13, CYP4B1, ARMC10P1, ADGRG5, CCDC196, RP11-835E18.4, CEP57L1, IRAG2,
IMMP1L, BRD3, DNAI7, ATF7, BNIPL, RERG, RP11-462B18.1, DOCK8-AS1, NOX4, SCB-64M4.1, RESF1, PROM2, RP1-223H12.5, MIDEAS, MDM4, SYCP1, CTD-2299E8.1, AL365202.1, ASB4, RP11-823P9.3, MTCO3P21, RP11-208P4.1, CASQ2, AC009245.3, ANKUB1,
SSX2B, C1QTNF9, FAM9B, MOBP, CABP1, MLIP, CHCHD3P3, SUN3, NIFKP4, IGHJ5, FGD5P1, TBCC, SCNN1G, ALOX12P1, ACTG1P20, APOC4, MTND1P10, DEPDC5, CTD-3035D6.1, PRDM5, TRIM69, ANKRD36BP1, LRP2BP, UPK1B, BCAS4,
CNGB1, BTNL9, SLIRP-OT1, CARINH, NAPSA, FAM153CP, ZNF492, SHLD2P3, BPIFB1, HSP90AB7P, RDH16, CD19, REDIC1, KLF17, CTC1, CSRP3, PRLHR, PRAP1, RP4-682C21.2, FUT5, NAIF1, SAMD15, SLC26A8, SLC22A5, CTD-2554C21.2,
RP11-308D16.2, MIXL1, PHB1P9, CALM2P2, RPL30P11, VWA5B1, SLC5A5, MTCO1P25, RBM48, RPSAP74, ACSM2B, CTD-2026D20.3, RP11-23E10.4, ZBTB3, UBE3D, CTD-2206N4.4, CFAP107, CTB-50L17.14, KLK11, RABIF, SEC22A, FKBP9P1, LPIN3, CA6, DDX25,
AC008072.1, TMEM40, LCA5L, GOLGA6L1, IQCF1, NOG, NPAP1, OR7D2, CTD-2301A4.3, INPP5B, RP11-386I23.1, OR8S1, MYO5C, SPATA1, GSTM2, CD79B, STX7, RP1-308E4.1, AC068044.1, TRMT10B, SLC22A10, CXCR3, AL353662.1, A2ML1, C4BPB,
SLC25A35, RP11-365F18.3, ACYP1, RFX5, ZNF726, CABP4, TRPM6, RPS4XP2, AP005901.1, ZNF672, DET1, GPR26, GCFC2, RP1-228H13.1, WTAPP1, ADAMTS7P4, CH17-472G23.2, GUSBP5, BNIP3P28, ZNF233, RP11-134E15.2, SPDYE2, IHO1, LRRC10, ZNF429,
SPDYE21, SPATA4, ZC3H12B, SLC22A25, RP11-313J2.1, CFHR1, LINC00933, IYD, RP11-551L14.4, RTN4IP1, HYKK, SLC2A11, INKA1, TACR2, KCNC2, TBX6, TSPYL3, GP2, RPL21P135, COBLL1, KASH5, TBX4, ODAD1, CTB-159G17.4, ACADL
